GO term: RNA polymerase complex
Species: Candida dubliniensis CD36
Database: Gene Ontology annotations
Description: Any complex that possesses RNA polymerase activity; generally comprises a catalytic subunit and one or more additional subunits.
Identifier: GO:0030880
Synonyms: multisubunit RNA polymerase
Parent terms: is a transferase complex, transferring phosphorus-containing groups; is a intracellular protein-containing complex
Child terms with annotated genes: DNA-directed RNA polymerase complex (4)
Aspect: cellular component
Evidence codes: IEA electronic annotation

Genes annotated directly (2):
- CD36_54590 (DNA-directed RNA polymerase III subunit): part of, IEA
- RPB4 (DNA-directed RNA polymerase II subunit): part of, IEA

Further genes annotated to more specific terms (4):
- CD36_50310 (ribonuclease)
- RFA2 (Rfa2p)
- RPP2B (ribosomal protein P2)
- CD36_86790 (uncharacterized protein)
